Organism: Homo sapiens
Source: CellMarker 2.0
Tissue: Undefined
Condition: normal

Marker genes (29):
- KLRB1 (killer cell lectin like receptor B1): reported as CD161; company (PMID ); experiment (PMID 18663128)
- TGF-beta: company (PMID )
- CCR4 (C-C motif chemokine receptor 4): reported as CD194; company (PMID )
- RORA (RAR related orphan receptor A): company (PMID )
- BATF (basic leucine zipper ATF-like transcription factor): company (PMID )
- CCR6 (C-C motif chemokine receptor 6): reported as CD196; company (PMID )
- IL21R (interleukin 21 receptor): reported as CD360; company (PMID )
- CD38 (CD38 molecule): company (PMID )
- IL6 (interleukin 6): reported as IL-6; company (PMID )
- ROR gamma T: company (PMID )
- IL1B (interleukin 1 beta): reported as IL-1; company (PMID )
- IRF4 (interferon regulatory factor 4): company (PMID )
- IL17F (interleukin 17F): reported as IL-17F; company (PMID )
- IL-1R: company (PMID )
- IL1R1 (interleukin 1 receptor type 1): company (PMID )
- IL22 (interleukin 22): reported as IL-21, IL-22; company (PMID )
- AHR (aryl hydrocarbon receptor): company (PMID )
- MAF (MAF bZIP transcription factor): company (PMID )
- CD4 (CD4 molecule): company (PMID )
- TNF (tumor necrosis factor): company (PMID )
- IL12RB1 (interleukin 12 receptor subunit beta 1): reported as CD212; company (PMID )
- IL23R (interleukin 23 receptor): company (PMID )
- CD3: company (PMID )
- IL37 (interleukin 37): reported as IL-23; company (PMID )
- NFKBIZ (NFKB inhibitor zeta): company (PMID )
- STAT3 (signal transducer and activator of transcription 3): company (PMID )
- IL26 (interleukin 26): reported as IL-26; company (PMID )
- CCL20 (C-C motif chemokine ligand 20): company (PMID )
- IL17A (interleukin 17A): reported as IL-17A; company (PMID )

Cell type: T helper17 (Th17) cell, Undefined
Cell Ontology: CL:0000899
Papers: Human interleukin 17-producing cells originate from a CD161+CD4+ T cell precursor. The Journal of experimental medicine 2008 (PMID 18663128)
